Organism: Rattus norvegicus
Source: Rat Genome Database disease ontology annotations
Evidence codes: IDA direct assay; IEP expression pattern; ISO sequence orthology

Genes annotated directly (105):
- Igf1 (insulin-like growth factor 1): ISO from CTD PMID:10203697
- F2 (coagulation factor II, thrombin): ISO from CTD PMID:19969022
- Arg2 (arginase 2): ISO from CTD PMID:30618589
- Hspa5 (heat shock protein family A (Hsp70) member 5): IEP PMID:21436843
- Aplp2 (amyloid beta precursor like protein 2): ISO from CTD PMID:11784781
- Cdh2 (cadherin 2): ISO from CTD PMID:12387456
- Ctnnb1 (catenin beta 1): ISO from CTD PMID:12387456
- Tfeb (transcription factor EB): ISO from CTD PMID:34562559
- Adora1 (adenosine A1 receptor): ISO from CTD PMID:23437309
- Agtpbp1 (ATP/GTP binding carboxypeptidase 1): ISO from CTD PMID:16952463
- Grn (granulin precursor): ISO from CTD PMID:21820214
- Ghrl (ghrelin and obestatin prepropeptide): ISO from CTD PMID:19429016
- Uchl3 (ubiquitin C-terminal hydrolase L3): ISO PMID:11555633
- Mapk3 (mitogen activated protein kinase 3): ISO from CTD PMID:19911010
- Itgam (integrin subunit alpha M): ISO from CTD PMID:32375810
- Mapk1 (mitogen activated protein kinase 1): ISO from CTD PMID:19911010
- Lrp8 (LDL receptor related protein 8): ISO from CTD PMID:18172410
- Zmat3 (zinc finger, matrin type 3): ISO from CTD PMID:17234339
- Otx2 (orthodenticle homeobox 2): ISO from CTD PMID:20573704
- Apoe (apolipoprotein E): ISO from CTD PMID:19522546
- Cd44 (CD44 molecule): ISO from CTD PMID:15191797
- Eif2s1 (eukaryotic translation initiation factor 2 subunit alpha): ISO from CTD PMID:16492139
- Bax (BCL2 associated X, apoptosis regulator): ISO from CTD PMID:20385067
- Psen1 (presenilin 1): ISO from CTD PMID:19522546
- Fgf2 (fibroblast growth factor 2): ISO from CTD PMID:10203697
- Ptpn5 (protein tyrosine phosphatase, non-receptor type 5): ISO from CTD PMID:17360923
- Sirt1 (sirtuin 1): ISO from CTD PMID:17581637
- Chrnb2 (cholinergic receptor nicotinic beta 2 subunit): ISO from CTD PMID:21715663
- Otc (ornithine transcarbamylase): ISO from CTD PMID:24161480
- Sncg (synuclein, gamma): ISO PMID:19246516
- Pparg (peroxisome proliferator-activated receptor gamma): ISO from CTD PMID:18289512
- Lamc1 (laminin subunit gamma 1): ISO from CTD PMID:30476904
- Adra1b (adrenoceptor alpha 1B): ISO from CTD PMID:12871582
- Tigar (TP53 induced glycolysis regulatory phosphatase): ISO from CTD PMID:33359019
- Ntf4 (neurotrophin 4): ISO from CTD PMID:8921280
- Eef1a2 (eukaryotic translation elongation factor 1 alpha 2): IEP PMID:8750861
- Grin2d (glutamate ionotropic receptor NMDA type subunit 2D): ISO from CTD PMID:19911010
- Tnf (tumor necrosis factor): ISO from CTD PMID:15153526
- Cp (ceruloplasmin): ISO from CTD PMID:18804145
- Ddc (dopa decarboxylase): ISO from CTD PMID:19522546
- Sod2 (superoxide dismutase 2): ISO from CTD PMID:11146106
- Vps54 (VPS54 subunit of GARP complex): ISO from CTD PMID:19693665
- Nos1 (nitric oxide synthase 1): ISO from CTD PMID:10791088
- Angpt1 (angiopoietin 1): ISO from CTD PMID:30476904
- Cdk5r1 (cyclin-dependent kinase 5 regulatory subunit 1): ISO from CTD PMID:17581637
- Mpz (myelin protein zero): ISO from CTD PMID:16676325
- Lep (leptin): ISO from CTD PMID:17993459
- Bak1 (BCL2-antagonist/killer 1): ISO from CTD PMID:19740541
- Lrrk2 (leucine-rich repeat kinase 2): ISO from CTD PMID:19741132
- Plat (plasminogen activator, tissue type): ISO from CTD PMID:19911010
- Ntf3 (neurotrophin 3): ISO from CTD PMID:8921280
- Atp13a2 (ATPase cation transporting 13A2): ISO from CTD PMID:22847264
- Epor (erythropoietin receptor): ISO from CTD PMID:19497871
- Ank2 (ankyrin 2): IEP PMID:12949909
- Ddit4 (DNA-damage-inducible transcript 4): ISO from CTD PMID:17005863
- Pank1 (pantothenate kinase 1): ISO from CTD PMID:35589691
- Tsc2 (TSC complex subunit 2): ISO from CTD PMID:21419848
- Sod1 (superoxide dismutase 1): ISO from CTD PMID:17581637
- Kcnj6 (potassium inwardly-rectifying channel, subfamily J, member 6): ISO from CTD PMID:15256069
- Mir204 (microRNA 204): ISO from CTD PMID:36177783
- Xdh (xanthine dehydrogenase): ISO from CTD PMID:9147382
- Slc6a3 (solute carrier family 6 member 3): ISO from CTD PMID:12871582
- Bdnf (brain-derived neurotrophic factor): IEP PMID:18313855; ISO from CTD PMID:15372491
- Tf (transferrin): resistance, IDA PMID:17010319
- Cdh1 (cadherin 1): ISO from CTD PMID:12387456
- Ets2 (ETS proto-oncogene 2, transcription factor): ISO from CTD PMID:19522546
- Chrna7 (cholinergic receptor nicotinic alpha 7 subunit): ISO from CTD PMID:21715663
- Th (tyrosine hydroxylase): ISO from CTD PMID:12871582
- Cntf (ciliary neurotrophic factor): ISO from CTD PMID:15372491
- Cd9 (CD9 molecule): ISO from CTD PMID:19522546
- Casp3 (caspase 3): ISO from CTD PMID:14999069
- Bcl2 (BCL2, apoptosis regulator): ISO from CTD PMID:11146106
- Park7 (Parkinsonism associated deglycase): ISO from CTD PMID:29649621
- App (amyloid beta precursor protein): ISO from CTD PMID:11784781
- Slc1a2 (solute carrier family 1 member 2): ISO from CTD PMID:22645130
- Cd4 (Cd4 molecule): ISO from CTD PMID:9546790
- Dag1 (dystroglycan 1): IEP PMID:16228655
- C9orf72 (C9orf72, member of C9orf72-SMCR8 complex): ISO from CTD PMID:33661518
- Cnr1 (cannabinoid receptor 1): IEP PMID:18313855; ISO from CTD PMID:11517236
- Kcnj4 (potassium inwardly-rectifying channel, subfamily J, member 4): ISO from CTD PMID:18619942
- Ngfr: ISO from CTD PMID:10436046
- Mt2 (metallothionein 2): ISO from CTD PMID:11835189
- Ifng (interferon gamma): ISO from CTD PMID:15153526
- Becn1 (beclin 1): IEP PMID:21436843
- Ogg1 (8-oxoguanine DNA glycosylase): ISO from CTD PMID:26629949
- Vegfa (vascular endothelial growth factor A): treatment, ISO PMID:26201024
- Epo (erythropoietin): ISO from CTD PMID:17010629
- Atrn (attractin): ISO from CTD PMID:16860906
- Pink1 (PTEN induced kinase 1): ISO from CTD PMID:24161480
- Pank2 (pantothenate kinase 2): ISO from CTD PMID:20493851
- Grm4 (glutamate metabotropic receptor 4): ISO from CTD PMID:17446080
- Snca (synuclein alpha): ISO from CTD PMID:21039522
- Igf2 (insulin-like growth factor 2): ISO from CTD PMID:24667322
- Cdkn1a (cyclin-dependent kinase inhibitor 1A): ISO from CTD PMID:40852845
- Atxn3 (ataxin 3): ISO from CTD PMID:9635424
- Ngf: ISO from CTD PMID:22666365
- Slc18a2 (solute carrier family 18 member A2): ISO from CTD PMID:18643795
- Nrg1 (neuregulin 1): IEP PMID:28059646
- Prkn (parkin RBR E3 ubiquitin protein ligase): ISO from CTD PMID:17687034
- Tgfa (transforming growth factor alpha): ISO from CTD PMID:9263032
- Mt1a (metallothionein 1a): ISO from CTD PMID:11835189
- Selenop (selenoprotein P): ISO from CTD PMID:18172410
- Slc1a1 (solute carrier family 1 member 1): ISO from CTD PMID:28703795
- Map1lc3a (microtubule-associated protein 1 light chain 3 alpha): IEP PMID:21436843
- Zfp110 (zinc finger protein 110): ISO from CTD PMID:18815271

Further genes annotated to more specific terms (32):
Mag, C1qb, Timp3, Slc25a19, Tlr4, Ntrk1, Pla2g4a, Nf1, Ube4b, Tlr2, Tgfb1, Timp2, Il18, Cd40, Srsf3, Pde8b, Pla2g6, Nefm, Nmnat1, Nefl, Pde10a, Tgfb2, Pgf, Ccar2, Erbb2,
Erbb3, Fcgr2a, Nefh, Npy1r, Rxra, Trpv4, Cd40lg

Disease: Nerve Degeneration
Loss of functional activity and trophic degeneration of nerve axons and their terminal arborizations following the destruction of their cells of origin or interruption of their continuity with these cells. The pathology is characteristic of neurodegenerative diseases. Often the process of nerve degeneration is studied in research on neuroanatomical localization and correlation of the neurophysiology of neural pathways.
Identifier: DOID:9002955
Synonyms: Nerve Degenerations; Neuron Degeneration; Neuron Degenerations
Parent terms: is a Pathologic Processes
Child terms with annotated genes: Wallerian Degeneration (25); Thiamine Metabolism Dysfunction Syndrome 4 (Bilateral Striatal Degeneration and Progressive Polyneuropathy Type) (1); Skeletal Dysplasia And Progressive Central Nervous System Degeneration, Lethal (1); Retrograde Degeneration (4); Striatal Degeneration, Autosomal Dominant (2); Subacute Combined Degeneration (2)
